Organism: Rattus norvegicus
Source: Rat Genome Database disease ontology annotations
Evidence codes: ISO sequence orthology

Genes annotated directly (7):
- Cask (calcium/calmodulin dependent serine protein kinase): ISO from ClinVar PMID:25741868
- G6pd (glucose-6-phosphate dehydrogenase): ISO from ClinVar PMID:10221015; ISO from CTD PMID:10666231
- Ifng (interferon gamma): ISO PMID:15718915
- Il10 (interleukin 10): ISO PMID:15718915
- Il6 (interleukin 6): ISO PMID:15718915
- Mpdu1 (mannose-P-dolichol utilization defect 1): ISO from ClinVar PMID:28940310
- Slc4a1 (solute carrier family 4 member 1 (Diego blood group)): ISO PMID:21246053

Shown not to apply (1):
- Il10 : no association, ISO PMID:15718915

Further genes annotated to more specific terms (1):
Ikbkg

Disease: glucosephosphate dehydrogenase deficiency
A carbohydrate metabolic disorder that is characterized by abnormally low levels of glucose-6-phosphate dehydrogenase (abbreviated G6PD or G6PDH).
Identifier: DOID:2862
Synonyms: deficiency of G-6PD; deficiency of glucose 6 phosphate dehydrogenase; G6PD deficiencies; G6PD Deficiency; Glucose-6-Phosphate Dehydrogenase Deficiencies; Glucose 6 Phosphate Dehydrogenase Deficiency
Parent terms: is a carbohydrate metabolic disorder; is a congenital hemolytic anemia
Child terms with annotated genes: favism (3)
